Gene set: Decreased Birth Weight MP:0009674
Species: Mus musculus
Database: Enrichr library MGI Mammalian Phenotype Level 4 2024
Set type: genes associated with a phenotype
Resource: http://www.informatics.jax.org/

Genes (113):
Igf1r, Slc52a3, Rraga, Azin1, Eif4e2, Utf1, Tex19.1, Dnajb9, Dusp16, Sc5d, Krt16, Cdo1, Myc, Sox11, Pappa2, Tcf7l2, Cyp7a1, Snrpn, Sprn, Usp29, Prmt7, Kif1a, Slc10a7, Ptp4a2, Dnmt3b,
Aifm1, Irs1, Mapk6, Ank1, Igf2bp1, Foxi3, Gga1, Dgat2, Hnrnpd, Tnni2, Pygo2, Dnajc6, Ghr, Abca12, Esr1, GNAS-AS1, Pomgnt2, Ilf3, Pptc7, Pgf, Pds5a, Xirp2, Gga3, Shox2, Hells,
Bub1, Mycbp2, Igf1, Glis3, Clp1, Chmp1a, Polb, Runx2, Igf2, Chst14, Cebpa, Cybb, Nedd4, Adra2b, Rps19, Hnrnpu, Gga2, Abhd5, Olfm1, Plagl1, Igfbp4, Brca2, Hmga2, Nrdc, Pkdcc,
Pnpla1, Usf2, Ryr1, Dnm2, Kdm6a, Fbxo38, Elovl1, Slc34a1, Erbb3, Frem2, Grid2, Nek7, Gba1, Ncoa6, Hsd17b2, Atg3, Bmp7, Intu, Gnas, Bcl11b, Pex7, Zfp750, Errfi1, Rgcc, Oga,
Lin28a, Cited1, Wdr48, Dhcr7, Sepsecs, Dgkd, Esrrg, Hipk2, Zswim8, Alkbh1, Adrm1, Gdf5, Pkp1
